# skeletal muscle (part 4 of 4)

Organism: Rattus norvegicus
Source: TISSUES (Jensen lab), experiments channel; confidence from 1 to 5
Aspect: BrendaTissueOBO
Further genes annotated only to more specific terms: 356

A usually voluntary muscle made up of elongated, multinucleated, transversely striated muscle fibers, having principally bony attachments.

Genes annotated directly: confidence 0, Array | confidence 1, MIT, continued:
Gss, Gstm1, Hacd3, Hba-a1, Helz, Hes1, Hif1a, Hip1, Hipk3, Hmgb2, Hmox1, Homer3, Hpcal1, Htt, Hyal2, Ifnar1, Ifngr1, Ift46, Igf2r, Il6st, Inpp4a, Ints13, Irgq, Irs2, Jag1,
Jag2, Jak1, Junb, Kank2, Kcnh2, Kcnj8, Kcnma1, Kctd15, Kctd20, Kdm3a, Khdrbs1, Kiaa0040, Kitlg, Klf10, Klf6, Klk1, Kpnb1, Kras, Krtcap2, Ldlr, Lgals9, Limk1, Limk2, Lin7c, Lman1,
Lmnb1, Lpar1, Lrch4, Ltbp1, Lyn, Lyve1, Madd, Mafk, Man1a1, Map4k4, Mapre1, Mark3, Max, Mbp, Mcm6, Med1, Med13l, Med25, Med4, Meox2, Metrnl, Mfsd6, Mgat2, Mgmt, Mipep,
Mkrn2, Mlh1, Mllt10, Mme, Mpi, Mplkip, Mpz, Mras, Mrto4, Msmo1, Msn, Mt3, Mtr, Mvk, Mvp, Myc, Mydgf, Naa16, Nab1, Ndn, Neo1, Nfkb1, Nipal2, Nkapd1, Nkiras2,
Nktr, Nln, Nme1, Nnat, Nop58, Nos1, Notch1, Npr2, Npr3, Nr1h2, Nr2f6, Nr3c2, Nrbp1, Nsf, Nthl1, Nubpl, Nudt6, Nup50, Nup54, Nup98, Oas1b, Ogt, Olfm1, Oma1, Ormdl2,
P2ry1, Pacsin2, Pank2, Papss1, Papss2, Paqr3, Parp2, Pcsk6, Pdcd2, Pde4d, Pdgfa, Pdpk1, Pdpn, Pea15, Per2, Pfkfb4, Pfkl, Pgap2, Phaf1, Phf12, Phrf1, Pias2, Pias3, Picalm, Pigl,
Pik3ip1, Pik3r1, Pik3r2, Pim3, Pip5k1c, Pitx2, Pkn1, Plat, Plcb3, Pld2, Plod1, Plscr3, Pnn, Ppig, Ppip5k2, Ppox, Ppp1r15a, Ppp1r16b, Ppp1r21, Ppp1r36, Prdm2, Prkab1, Prkch, Prkd3, Prr13,
Prrg1, Psen2, Psip1, Psmb9, Pten, Ptgfrn, Ptgr3, Ptn, Pts, R3hcc1, Rab13, Rab33b, Rab3ip, Rab4a, Rab8a, Rab8b, Rabep2, Rabggta, Ranbp3, Rapgef4, Rassf2, Rbfox2, Rbl2, Rbm10, Rbpms,
Rcn2, Ret, Rfc1, Rfx5, Rgn, Rgs19, Rgs4, Rhno1, Rida, Rilpl2, Rnase4, Rnf157, Rnf4, Rnpep, Rock1, Rock2, RT1-M3-1, S1pr1, Samd4b, Scaf4, Scaf8, Scfd2, Sdc2, Sdc3, Sema6b,
Septin4, Septin8, Serpinb9, Serping1, Sh2b3, Sh3gl1, Shc2, Sigmar1, Sik2, Sin3b, Sipa1l1, Skic2, Slbp, Slc20a2, Slc25a17, Slc25a26, Slc27a1, Slc28a2, Slc29a1, Slc35a1, Slc35f6, Slc41a3, Slc8a3, Slc9a1, Slc9a2,
Slfn2, Slk, Smad1, Smarca4, Smc3, Smim12, Snap29, Sox13, Sp4, Spry1, Sptlc1, Srd5a3, Srgn, Ss18, Ssbp2, St3gal5, St6gal1, Stambp, Stat1, Stat2, Stat5a, Stk24, Sts, Suox, Synpo,
Sys1, Syt11, Tbc1d2b, Tbp, Tcf4, Tcn2, Tent4a, Tfpi, Tgfbr2, Tgoln2, Thbd, Tjp2, Tle4, Tln1, Tmem120a, Tmem205, Tmem255b, Tmem53, Tmtc3, Tnfrsf1b, Tnni3, Tnnt2, Tns1, Tns2, Tp53,
Tpd52, Trappc3, Trim23, Trim32, Trim8, Tspan17, Txnl4b, Ube2e3, Uck2, Ugcg, Ugdh, Unc50, Urgcp, Vamp2, Vcan, Vldlr, Vps39, Vtn, Wasl, Wbp4, Wdfy1, Wipf3, Xrcc5, Xrn2, Xylt2,
Yipf3, Ykt6, Zc3hc1, Zcchc8, Zeb1, Zfp111, Zfp148, Zfp326, Zfp386, Zfp426, Zfp496, Zfp692, Zhx2, Zup1

Genes annotated directly: confidence 2, Array; MIT (292):
Fabp4 Cox6a1 Mtdh Gpd2 Mgp Vegfa Gsto1 Rpl18 Rpl3 Higd2a Rpl29 Hspa5 Calu Adipor2 Flot2 Nek7 Sod1 Tufm Nedd8 Acat1 Prdx2 Smpx Ap2s1 Rab28 Map1lc3a
Pdp1 Psmb6 Uba52 Psmc3 Got2 Fkbp4 Ryk Ralbp1 Kars1 Use1 Dad1 Hnrnpk Cd81 Cacna1s Raf1 Acsl1 Psmd1 Anapc16 Acaa2 Jtb Cox7a2l Cat Gnpat Eno1 Hdac2
Pmpca Nol3 Aplp2 Rpl13 Capn3 Plaat3 Vim Nr4a1 Pfn1 Atp6v1f Pdk2 Snrpd3 Cdc37 Fbp2 Polr2f Tmed2 Gmpr Micos13 S100a10 Ndufb10 Jph2 Rps27l Ak1 Psma1 Srsf2
Nenf Cpe Eef1g Sparcl1 Acadvl Cd59b Dnaja4 Atp5if1 Rps25 Mfge8 Psma5 Ppp2r5a Gpx4 Nnt Igfbp6 Ssr3 Psmd2 Cpt2 Zftraf1 C19h19orf53 Rbbp7 Prnp Elob Ivd Vamp5
Rab11b Ywhag Lamp1 Clu Psmd11 Acadm Klc1 Dhrs7c Mrpl3 Rxrg Ddx3x Tspan8 Slc16a3 Ndufs8 Morf4l2 Txn2 Mrpl11 Gfm1 Akr1a1 Slc2a4 H2az1 Rabac1 Timp2 Grpel1 Ddt
Akr1b1 Ppm1b Eci1 Atp5mc2 Psma4 Itm2b Psmb1 Mmadhc Ywhae Hsp90b1 Aqp1 Tnni1 Trim54 Cpt1b Psmc5 Tmsb10 Sod2 Napa Hadhb B2m Psme1 Dbi Atp6v0c Rac1 Prkaa2
Ndufa8 Bckdhb Serbp1 Myf6 Becn1 Naca Fkbp3 Hikeshi Cct3 Ldhb Map1lc3b Got1 Scp2 Ctdsp1 Ctsl Trim63 App P4hb Sirt2 Actb Tfrc C1qbp Lgals1 Ube2g1 Svil
Ppm1a Vcp Hibadh Pdha1 Psmc2 Ech1 Fkbp1a Mgst3 Dnajb5 Itgb1 Nap1l4 Hdlbp Cops8 Dcaf6 Gnai2 Sqstm1 Atp6v1d Clta Sdhaf2 Eif4ebp1 Vdac1 Ccdc124 Nexn Tsc22d1 Etfdh
Csnk2b Phb1 Arl1 Cox8a Pja2 Atp1b1 Map2k2 Ginm1 Nmrk2 Ubxn1 Serpinh1 Fam162a Cd74 Edf1 Pcmt1 Ptma Oat Hadha Gabarap Phb2 Prdx6 Mrpl23 Bsg Dlst Ctsd
Pmpcb Hnrnpu Grina Nudt4 Dynlrb1 Eef1a1 Hsd17b10 Anapc5 Mapk14 Dlat Psmb2 Pfkfb1 Slc37a4 Ppp1ca Polr3k Hspa9 Mapk12 Psmc4 Fis1 Flnc Kcnj11 Rpl22 Rpl3l Ghr Ppp1cc
Ddx39b Asph Psmd4 Tst Calm1 Ppp3ca Cops7a Auh Klf9 Nucleolin Churc1 Flot1 Apoe Igf2 Snf8 Tuba4a Prdx1 Cacna2d1 Ptov1 Hras Cd63 Atp2a2 Rpl15 Rpl23a Txnl1
Npm1 Calr Psmc1 Eif3m Acadl Ctbp1 Nsfl1c Mybph Eif3b Cd24 Timm17a Rpn1 Tomm6 Cacng1 Txnip Rpl14 Eif4g2

Genes annotated directly: confidence 2, Array | confidence 1, MIT (181):
Nr1d2, Tcta, Slc3a2, Nup62, Grb10, Ufsp2, Ppa2, Camk2d, Acsl6, Tpp2, Cstb, Clns1a, Ppil3, Homer1, Maea, Pex2, Odc1, Qdpr, Cyp27a1, Nphp1, Rheb, Celf1, Gde1, Eif4h, Cltc,
Gadd45a, Fcgrt, Dnaja1, Pdia6, Aifm1, Mrpl45, Elovl5, Pnrc1, Amd1, Postn, G3bp2, Ssb, Col5a2, Fdx1, C17h5orf24, Cyb5r3, Tra2b, Atp1b3, Bnip3l, Mrpl40, Mapk6, Naa20, Higd1a, Gabarapl2, Maf,
Mat2a, Glod4, Anxa2, Lum, Dync1li2, Pcna, Mllt3, Slc16a1, Marcks, Vamp3, Hsd17b4, Timm29, Decr1, Bex3, Uqcc4, Zfand6, Btg1, Ppp2cb, Zranb2, Fdft1, Rchy1, Ddx46, Sec11a, Ybx1-ps3, Cript,
Ssbp1, Mrps31, Tmem126b, Fkbp2, Eif5b, Cdk5rap3, Pgam1, Gsta1, Ube2a, Gosr1, Washc3, Dars1, Brcc3, Ipo7, Fnta, Lamp2, Asnsd1, Psma3, Rap1b, Taf10, Rraga, Ilkap, Acot7, Fdps, Fhip2b,
Hmbs, Hivep2, Slc25a5, Plcd4, Gnl3, Cabin1, Tex261, Cfd, Coq3, Tor1aip1, Adh4, Cyb5a, Cd48, Csrp1, Srsf11, Sh3kbp1, Mprip, Thrsp, Pcmtd1, Ces1d, Mrpl13, Ifrd1, Ywhaz, Sub1, Cdo1,
Myl9, Pam, Maoa, C1qb, St13, Sec61b, Fn1, Pafah1b1, Cyp51, S100a1, Eloc, Vps29, Il15, Rab11a, Akr7a2, Trappc6b, Cd9, G0s2, Lypla1, Ciao2b, Ppib, Capn2, Pdia3, Atp1a1, Pmp22,
Fmc1, Ndufaf3, Lta4h, C1r, Plpp1, Map2k1, Igbp1, Hsph1, Arpc1b, Sult1a1, Rtcb, Mims1, Arf4, Dusp1, Rabggtb, Ppp2r2a, Igf1, Eif2s1, Rgcc, Aprt, Polr1d, Anxa1, Ciao1, Tagln, Jun,
Canx, Cbfb, Cd1d1, Hsd17b8, Cr1l, Ifitm3

Genes annotated directly: confidence 0, Array; MIT (224):
Aatk, Acat2, Ackr5, Adcyap1r1, Adgrl3, Adra2a, Ahr, Apoa1, Arc, Arhgap25, Arnt2, Asmt, Atxn3, Avp, Bcl2, Bdh1, Begain, Bmal1, Bmp2, Bmp3, Brca1, Bub1b, C3, C4bpb, Cabp1,
Cacna1c, Cacnb2, Cadps2, Camkk1, Cbs, Ccdc141, Ccdc88c, Ccl11, Ccl2, Cd53, Cd86, Cdh2, Cdk18, Cep78, Chn2, Chrm3, Cit, Clba1, Clcn5, Clip2, Clps, Cntn1, Cntnap1, Col8a1, Col9a1,
Cpa3, Crlf2, Csf2rb, Cspg5, Cth, Ctxn1, Cx3cl1, Cyp1a1, Cyp26b1, Cyp2e1, Dennd3, Dgkh, Dhfr, Dlg4, Dock8, Dpep1, Dpyd, Dync1i1, Dzip3, Egfr, Eif2ak3, Erbb3, Eva1a, F2, Fah,
Fas, Fgf9, Fgfbp3, Galnt5, Gch1, Gfra1, Gfra2, Gja5, Gk, Glmn, Gls2, Gpc2, Gpr176, Grifin, Grik4, Grin3a, Hfe, Hmgcs2, Hook1, Hpd, Igf1r, Igfals, Igsf6, Il18, Il1b,
Il1rap, Inhba, Iqgap2, Irf7, Itgb7, Kcna1, Kcnab2, Kcnj14, Kcnj15, Kcnj3, Kcnk3, Kcnmb1, Kcnn2, Kit, Klrb1a, Lepr, Lhb, Lhx2, Lrfn4, Lsamp, Lxn, Lypd8l1, Lzts1, Mal, Mamdc4,
Man2a1, Manea, Maob, Map4k1, Mbtps2, Mmrn1, Ms4a2, Mx1, Mx2, Nat2, Nectin1, Neurl3, Ngfr, Nog, Nos1ap, Nppc, Nptx1, Nr0b2, Nr2f1, Nr4a2, Olr59, Opcml, P2rx3, P2ry12, Pak3,
Pcsk5, Pde1b, Pde7a, Pdp2, Penk, Pex11a, Pfkp, Phactr4, Pla2g5, Plagl1, Plaur, Plcb1, Pllp, Pln, Plpp2, Ppp1r9a, Prickle2, Prim2, Prkar1b, Prkcz, Prps2, Prune2, Ptbp3, Ptger3, Ptgfr,
Ptgs2, Ptpn6, Ptpre, Ptpro, Pygl, Rab38, Rabif, Rasa2, Rasgrp1, Rasl11a, Rasl11b, Reep2, Resp18, Rictor, Ripk3, Rom1, Rsad2, Sardh, Scn3a, Sell, Slc16a7, Slc19a1, Slc1a2, Slc22a3, Slc25a1,
Slc2a5, Slc6a2, Slc6a9, Slc7a5, Slco1a2, Slco2a1, Smcp, Star, Stx7, Sv2a, Syk, Syt3, Tlcd5, Tlr4, Trh, Trib3, Uchl1, Unc5b, Usp37, Vav2, Vcam1, Vipr1, Zfp580, Zmat3

Genes annotated directly: confidence 1, Array | confidence 2, MIT (122):
Pin1, Padi2, Cs, Akap1, Thbs4, Pcolce, Cuta, Speg, Plec, Mrps14, Phkg1, Klhdc3, Tmed10, Schip1, Ache, Agtpbp1, Cluh, Cdk16, Lmna, Stip1, Ptpn11, Nbl1, Esrra, Aimp2, Snrpb,
Ola1, Slc25a20, Dctn1, Rab5b, Ndufs1, Prkaca, Chmp2a, Pitpna, Pdap1, Fez2, Tpm3, Rad23a, Atp9a, Cmc2, Ppp3r1, Dgkz, Tmem59, Hspb2, Bag6, Prkar1a, Psmd13, Phka1, Urod, Ppp2r1a, Stx4,
Cap2, Gsk3a, Syngr2, Rhoa, Dnpep, Anxa6, Hax1, Gstm2, Acads, Sod3, Arf5, Gstp1, Mapkapk2, Rpn2, Serpine2, Aldh2, Gps1, Gpt, Dnaja3, Ensa, Myh3, Masp1, Snrnp70, Tef, Eef2k,
Atp1b2, Akt1, Znrf1, Bckdha, Csrp3, Myoc, Gaa, Fbxw5, Nptn, Mylk2, Ormdl3, Mapk1, Pdhx, Nipsnap2, Arfgap2, Rab12, Tmod1, Scn4a, Hnrnpa1, Uaca, Rpl30, Ap2m1, Gas6, Mpst, Orai1,
Nrdc, Srsf5, Csnk1a1, Rab7a, Ctsh, Gdi2, Nfix, Adk, Dbp, Hk2, Rab6a, Cltb, Gpc1, Eid1, Tubb4b, Stmp1, Eif2b4, Wsb2, Fmod, Csnk2a1, Ctsb, Mrpl58

Genes annotated directly: confidence 2, MIT (669):
2310002L09Rikl, Abcf1, Abcf2, Abra, Acot13, Actg1, Actr10, Actr1b, Acyp2, Adipor1, Adsl, Agl, Agpat1, Ahsa1, Aimp1, Akt1s1, Aldh6a1, Alkbh3, Alpk3, Amotl1, Anapc13, Ankrd2, Ankrd40, Ankrd9, Ano5,
Anp32b, Anxa11, Apobec2, Apoo, Arhgdia, Arl6ip5, Arpc2, Art1, Art3, Asb10, Asb12, Asb16, Asb8, Asb9, Atf4, Atf5, Atg9a, Atl2, Atp5mk, Atp5mk-ps2, Atp5mpl, Atp6v0b, Atp6v0d1, Atp6v1e1, Atp6v1g1,
Aup1, Babam1, Bag1, Bag3, Banf1, Bcat2, Bckdk, Bhlhe40, Bloc1s1, Bnip1, Bnip3, Bpgm, Btbd1, Btf3, Bzw1, Bzw2, C16h10orf71, C20h6orf136, C20h6orf89, Ca14, Cab39, Cacnb1, Calm2, Calm3, Cand2,
Capzb, Carnmt1, Cavin1, Cavin4, Ccdc181, Ccdc28b, Ccdc47, Ccdc91, Ccnl2, Cct2, Cct4, Cct5, Cct6a, Cct7, Cd164, Cd99, Cdadc1, Cdh13, Cdip1, Cdk2ap1, Cdv3, Cfl1, Cfl2, Chchd3, Chmp3,
Chmp4b, Chmp4bl1, Chrac1, Cisd1, Cisd3, Clcn1, Clec3b, Clic5, Clip1, Clk2, Cmbl, Cmya5, Coa3, Coa5, Col4a1, Col6a1, Col6a2, Commd1, Commd3, Cop1, Cope, Cops4, Cops5, Cops6, Cops9,
Coq10a, Coq2, Coq8a, Coq9, Coro6, Cox17, Cox6b1, Cox7a2, Crat, Crip1, Ctdnep1, Ctsa, Cuedc1, Cul3, Cwc15, Cycs, Cystm1, D3Z8R3_RAT, Dag1, Dbndd2, Dcaf8, Dctn2, Ddb1, Ddit4l, Ddx1,
Ddx17, Ddx5, Dele1, Deptor, Dld, Dmpk, Dnajb2, Dnajb6, Dnajc15, Dnajc21, Dnajc7, Dnajc8, Dnlz, Dpt, Dusp26, Dusp29, Dusp3, Dynll2, Dyrk1b, E2f6, Eci2, Ecpas, Ecsit, Eef1b2, Eef1d,
Eepd1, Egln1, Egln2, Eif1, Eif2s2, Eif3a, Eif3c, Eif3el1, Eif3f, Eif3g, Eif3j, Eif3k, Eif3l, Eif4a1, Eif4b, Eif4e3, Eif4g1, Eif5a, ENSRNOP00000048883, Epas1, Epn1, Eprs1, Ergic2, Erh, Erlec1,
Etfb, Faf1, Fam89b, Fastk, Fau, Fbxl17, Fbxo31, Fbxo40, Fbxo6, Fdx2, Fem1a, Fermt2, Fh, Fhl1, Fhl3, Fitm1, Flii, Fndc5, Foxo4, Fsd2, Ftl1, Fundc2, Fxr2, Gadd45g, Gadd45gip1,
Gatd3a, Gbe1, Get3, Ghitm, Glo1, Glrx3, Gnas-2, Golga4, Grsf1, Gys1, H3f3a, H3f3b, Habp4, Hacd1, Hadh, Hba1, Hbs1l, Hcfc1r1, Herpud1, Hhatl, Hif1an, Hint2, Hist1h2bc, Hnrnpdl, Hnrnph1,
Hnrnpm, Hp1bp3, Hsbp1, Hsdl2, Hspa8, Hspb3, Hspb7, Hspb8, Hypk, Idh3a, Idh3b, Ifi27, Igfbp7, Ilrun, Immt, Impdh2, Ipo13, Ipo5, Isca1, Iscu, Itgb1bp2, Itm2a, Jph1, Jsrp1, Kcmf1,
Kcna7, Kdelr1, Kiaa0319l, Kiaa1191, Kif1c, Kif5b, Klhl21, Klhl30, Klhl31, Klhl33, Klhl40, Kpna3, Ktn1, Ky, Lamtor1, Lamtor2, Lamtor4, Larp1, Larp1b, Lman2, Lmcd1, Lmod3, LOC100359951-2, Lonp1, Lrpprc,
Lrrc14b, Lrrc20, Lrrc39, Lsm12, Lsm14a, Lsm4, Lsmem1, Ltap1, Lynx1, Macrod1, Maf1, Mafa, Map3k20, Map4, Map7d1, Mapkapk5, Mapre3, Marchf2, Marchf5, Mbd3, Mbnl1, Me3, Mea1, Mef2c, Mef2d,
Mettl22, Mfn1, Mgrn1, Micos10, Mief2, Mknk2, Mlec, Mlf2, Mlxip, Mpc2, Mrpl12, Mrpl14, Mrpl15, Mrpl16, Mrpl17, Mrpl18, Mrpl20, Mrpl27, Mrpl28, Mrpl33, Mrpl34, Mrpl37, Mrpl42, Mrpl43, Mrpl54,
Mrpl57, Mrps15, Mrps18a, Mrps18b, Mrps21, Mrps24, Mrps28, Mrps7, Mrps9, Msi2, Msrb3, Mss51, Mtch1, Mtfr1l, Mtres1, Mtus1, Mustn1, Myo18a, Myo18b, Myoz2, Mypn, Naa38, Nampt, Ndfip1, Ndufa10,
Ndufa11, Ndufa2, Ndufa7, Ndufab1, Ndufaf8, Ndufb4, Ndufb7, Ndufs2, Ndufs3, Ndufs5, Ndufv1, Ndufv3, Net1, Neurl1, Nfe2l1, Nfic, Nomo1, Nop10, Npepl1, Nrap, Nrep, Nsa2, Nt5c1a, Nudt8, Nutf2,
Ociad1, Ogdh, Optn, Ost4, Oxa1l, Oxct1, Pabpc1, Pabpc4, Pacsin3, Paip2, Pam16, Pbxip1, Pcbp2, Pccb, Pcnp, Pcyox1, Pde4dip, Pdlim7, Perm1, Pfdn1, Pfdn5, Pfdn6, Pgp, Phkb, Phlda3,
Phospho1, Phpt1, Phyh, Pigp, Pin4, Pink1, Pkig, Pkn3, Plekhb2, Plpp7, Pnkd, Pnpla8, Poldip2, Polr2e, Polr2j, Polr2k, Popdc3, Ppa1, Ppp1r14b, Ppp1r27, Ppp1r3c, Ppp2r5c, Pptc7, Prdx5, Preb,
Prkab2, Prkag3, Prkar2a, Prpf19, Prrc2a, Prxl2b, Psenen, Psmb7, Psmd12, Psmd3, Psmd6, Psmd7, Ptges3l, Ptp4a3, Ptpa, Puf60, R3hdm2, R3hdm4, Rab1a, Rab2a, Rab5if, Rabl6, Rad23b, Raly, Ran,
Rangrf, Rassf3, Rbfox1, Rbm24, Rbm38, Rcsd1, Rdx, Reep5, RGD1565323, Rgs5, Rhoq, Rilpl1, Rn5s, Rnasek, Rnaset2, Rnf10, Rnf187, Rnpepl1, Romo1, Rpl12, Rpl21, Rpl28, Rpl34, Rpl36a, Rpl36al-2,
Rpl37a-ps1, Rpl39, Rpl6, Rpl7, Rps10, Rps12, Rps14, Rps15a, Rps17, Rps24, Rps27, Rps28, Rps4x-2, Rps6ka2, Rragd, RT1-A, Rtn2, Rtraf, Rxra, Ryr1, S100a6, Samm50, Sar1b, Saraf, Sars1,
Scand1, Scn4b, Sdf4, Sdhaf3, Sdhb, Sdhc, Sdhd, Sec61g, Selenok, Selenot, Sema4d, Sema6c, Serinc1, Serpinf1, Setd7, Sgca, Sgcb, Sgcg, Sh3glb1, Shisa4, Skp1, Slc25a12, Slc35a4, Slc44a2, Smarcd3,
Smdt1, Smim11, Smtnl1, Smtnl2, Smyd1, Smyd2, Snta1, Spag7, Spsb3, Sptb, Srl, Srp14, Srpra, Ss18l2, Stac3, Stbd1, Stim1, Stoml2, Stradb, Stub1, Sucla2, Sumo2, Sumo3, Sun2, Synm,
Synpo2, Synpo2l, Sypl1, Sypl2, Szrd1, Tab2, Tacc2, Taf3, Tagln2, Tbca, Tbx1, Tcea3, Tcp1, Tfam, Timm13, Timm23, Timm44, Timm50, Timm8b, Tjap1, Tm2d2, Tmem109, Tmem11, Tmem134, Tmem147,
Tmem14c, Tmem182, Tmem248, Tmem256, Tmem52, Tnnc1, Tnnt1, Tob1, Tob2, Tomm22, Tomm7, Tp53inp2, Tppp3, Trak1, Trappc2l, Trim35, Trim72, Trmt112, Trpc4ap, Ttc1, Ttc7b, Ttn, Tuba8, Twf2, Txn1,
U2af1, Uba1, Ubac1, Ubald2, Ube2d1, Ube2d3, Ube2l3, Ube2m, Ube2r2, Ube2s, Ube2v2, Ube3b, Ubl5, Ugp2, Unc45b, Uqcrb, Uqcrc1, Uqcrh, Uqcrq, Usp13, Usp15, Usp2, Usp47, Vapa, Vapb,
Vars1, Vbp1, Vdac2, Vdac3, Vgll2, Vps28, Wdr83os, Wnk2, Wwp1, Xirp2, Ybx1, Yeats4, Ypel3, Zbtb18, Zbtb47, Zfand5, Zfp358, Zfp91, Zmat2

Genes annotated directly: confidence 3, Array | confidence 2, MIT (105):
Hnrnpa2b1, Rps23, Hspb1, Etfa, Suclg1, Sdha, Coxfa4, Oaz2, Klhl41, Tmsb4x, Myh7, Gyg1, Rpl17-2, Ndufs7, Rps18, Me1, Rpl24, Pdhb, Pkia, Psma2, Psap, Tecr, Ccng1, Ndufv2, Rps3a,
Ndufb2, Rpl36, Gpx1, Nme2, Rpl35, Ndufc2, Idh2, Rpl37l1, Rpsa, Park7, Lpl, Dcn, Ppp1r1a, Ndufb3, Rpl31, Ndufa5, Rpl23, Rps11, Rpl11, Cnbp, Oaz1, Rpl19, Rpl4, Rps7, Psmb4,
Rps3, Col3a1, Psma6, Prdx3, Ndufc1, Myl3, Atp5pd, Hba-a2, Cav3, Rps16, Psmb5, Hspd1, Cyc1, Rps2, Rab10, Atp5pf, Rpl9, Dnaja2, Slc25a11, Ndufb11, Pebp1, Ptp4a2, Sem1, Glul, Rps13,
Atp1a2, Atp5f1d, Mpc1, Rps5, Rpl5, Rpl26, Uqcrc2, Ppp1cb, Rpl13a, Cdc42, Ndufb6, Cst3, Ppp2r3a, Rpl27, mt-Nd4, Ndufb5, Ndufa6, Mdh1, Uqcc2, Uqcrfs1, Fxyd1, Myl12a, Rps15, Tomm20, Rpl10a,
Rpl27a, Rpl32, Eif4a2, Ndufs4, Neb

Genes annotated directly: confidence 0, Array | confidence 2, MIT (23):
- Akt2 (AKT serine/threonine kinase 2)
- Apbb2 (amyloid beta precursor protein binding family B member 2)
- Camk2a (calcium/calmodulin-dependent protein kinase II alpha)
- Chchd1 (coiled-coil-helix-coiled-coil-helix domain containing 1)
- Csnk1g2 (casein kinase 1, gamma 2)
- Cyb5r1 (cytochrome b5 reductase 1)
- Dcaf11 (DDB1 and CUL4 associated factor 11)
- Grhpr (glyoxylate and hydroxypyruvate reductase)
- Hint1 (histidine triad nucleotide binding protein 1)
- Igfbp5 (insulin-like growth factor binding protein 5)
- Laptm4a (lysosomal protein transmembrane 4 alpha)
- Mlf1 (myeloid leukemia factor 1)
- Neu2 (neuraminidase 2)
- Nr1d1 (nuclear receptor subfamily 1, group D, member 1)
- Pdk4 (pyruvate dehydrogenase kinase 4)
- Pdlim5 (PDZ and LIM domain 5)
- Pfkfb3 (6-phosphofructo-2-kinase/fructose-2,6-biphosphatase 3)
- Ppp1r2 (protein phosphatase 1, regulatory (inhibitor) subunit 2)
- Scarb2 (scavenger receptor class B, member 2)
- Sgta (small glutamine rich tetratricopeptide repeat co-chaperone alpha)
- Spop (speckle type BTB/POZ protein)
- Tardbp (TAR DNA binding protein)
- Usp19 (ubiquitin specific peptidase 19)

Genes annotated directly: confidence 1, Array (170):
Ank3, Mapk3, Sptbn2, Grin2c, Mogs, Atp2b2, Mcpt1l1, Cdh22, Abcc1, Bdnf, Gns, Faah, Ocln, Hiat1-ps1, Oxr1, Glra1, Lss, Neurod1, Camk2b, Hpca, Or10al7, Grin1, Adap1, Ugt2b, Gls,
Grb14, Kcnc2, Myh11, Slc2a2, Uox, Gabbr2, Mrpl50, Atp2b3, Mcrs1, Cgm4, Taf9b, Zfp622, Elavl4, Slc5a6, Crygd, Snn, Nppa, Gria2, Ncbp2, Frmd5, Mtfr2, Tcf12, Sncg, Lin7a, Tpbpa,
Gabrd, Pi4ka, Tpo, Insrr, Art2b, Pnck, Cnksr2, Igfbp3, Git1, Syt4, Prlr, Dkc1, Fabp6, Tcf3, Ghrh, Itpr3, Trhr, Jak2, Exoc2, Fkbp1b, Socs7, Pafah1b2, Fosl2, Vps33a, Cyp4a1,
Ak3, Serpina1, Copb1, Mrps6, Samd1, Nek9, Tagln3, Gpd1, Pdzd4, Kcnd3, Il13, Ccnd2, Eif2s3, Agtr1b, Il12b, M0RCC9_RAT, Psme4, Trip10, Magt1, Gabrg2, M0R6H0_RAT, Chga, Gstm3-2, Lep, Sycn,
Syp, Ins2, Nefh, Cacna1d, Dgkg, Gnmt, Pcca, Smarcb1, LOC100360507, Tnc, Glp1r, Ywhaq, Nrg1, Ppp3cb, Pnoc, Hnf1a, Sds, Gstt2, Svop, Gfap, Lhcgr, Gnrhr, Apob, Sncb, Paip1,
Bgn, Kcnh3, Fcgr2a, Rprd2, Alb, Cacna1a, Adam17, Npy, Syn2, Fut1, Kcnc4, Slc6a8, Mapk8ip1, Syt5, Gpc3, Sprr1a, Htr3a, Nudc, Mag, Plcg1, Hnf4a, Sfpq, Celsr3, Ces1c, Acp3,
Chrna7, Afp, LOC103690022, Ap2b1, Myadm, Emb, Snap25, Ttr, F10, Cyp17a1, Cpsf3, Kbtbd12, Bpifa2f, Agxt, Errfi1, Cited2, Sult2a1, Azgp1, ENSRNOP00000051312, Zfp36

Genes annotated directly: confidence 2, Array | confidence 0, MIT (9):
Ccne1, Crp, Hspa1a, KACB_RAT, LOC100911361, Myh6, Nptx2, Rplp2, Scd

Genes annotated directly: confidence 1, Array | confidence 0, MIT (94):
- Alcam (activated leukocyte cell adhesion molecule)
- Aldob (aldolase, fructose-bisphosphate B)
- Aldoc (aldolase, fructose-bisphosphate C)
- Alox15 (arachidonate 15-lipoxygenase)
- Apoc3 (apolipoprotein C3)
- Bcl2l11 (Bcl2-like 11)
- Btg3 (BTG anti-proliferation factor 3)
- Calb1 (calbindin 1)
- Casp1 (caspase 1)
- Cd52 (CD52 molecule)
- Cd79b (CD79b molecule)
- Cdk17 (cyclin-dependent kinase 17)
- Cds1 (CDP-diacylglycerol synthase 1)
- Chka (choline kinase alpha)
- Chst10 (carbohydrate sulfotransferase 10)
- Ckmt1 (creatine kinase, mitochondrial 1)
- Cngb1 (cyclic nucleotide gated channel subunit beta 1)
- Cplx1 (complexin 1)
- Dhcr7 (7-dehydrocholesterol reductase)
- Dlgap1 (DLG associated protein 1)
- Dnaaf9 (dynein axonemal assembly factor 9)
- Dpf1 (double PHD fingers 1)
- Ednrb (endothelin receptor type B)
- Ero1b (endoplasmic reticulum oxidoreductase 1 beta)
- F1LME6_RAT
- Fam111a (FAM111 trypsin like peptidase A)
- Fasn (fatty acid synthase)
- Fgfr2 (fibroblast growth factor receptor 2)
- Gng8 (G protein subunit gamma 8)
- Gnrh1 (gonadotropin releasing hormone 1)
- Gpr161 (G protein-coupled receptor 161)
- Gria1 (glutamate ionotropic receptor AMPA type subunit 1)
- Gria3 (glutamate ionotropic receptor AMPA type subunit 3)
- Gria4 (glutamate ionotropic receptor AMPA type subunit 4)
- Gucy1b1 (guanylate cyclase 1 soluble subunit beta 1)
- Hgf (hepatocyte growth factor)
- Icam1 (intercellular adhesion molecule 1)
- Igfbp2 (insulin-like growth factor binding protein 2)
- Il1r1 (interleukin 1 receptor type 1)
- Itgae (integrin subunit alpha E)
- Kctd13 (potassium channel tetramerization domain containing 13)
- Krt10 (keratin 10)
- LOC102546572 (zinc finger protein 709-like)
- Lrp3 (LDL receptor related protein 3)
- Map2 (microtubule-associated protein 2)
- Map6 (microtubule-associated protein 6)
- Mfsd12 (major facilitator superfamily domain containing 12)
- Mpv17l (MPV17 mitochondrial inner membrane protein like)
- Nalcn (sodium leak channel, non-selective)
- Nat1 (N-acetyltransferase 1)
- Ndrg4 (NDRG family member 4)
- Nf1 (neurofibromin 1)
- Nfasc (neurofascin)
- Nsg1 (neuronal vesicle trafficking associated 1)
- Ntf3 (neurotrophin 3)
- P2rx2 (purinergic receptor P2X 2)
- Phgdh (phosphoglycerate dehydrogenase)
- Pld1 (phospholipase D1)
- Plp1 (proteolipid protein 1)
- Pnlip (pancreatic lipase)
- Pold3 (DNA polymerase delta 3, accessory subunit)
- Ppp2r2b (protein phosphatase 2, regulatory subunit B, beta)
- Prkar2b (protein kinase cAMP-dependent type II regulatory subunit beta)
- Prkcb (protein kinase C, beta)
- Psat1 (phosphoserine aminotransferase 1)
- Ptgir (prostaglandin I2 receptor)
- Ptgs1 (prostaglandin-endoperoxide synthase 1)
- Pth1r (parathyroid hormone 1 receptor)
- Ptk2b (protein tyrosine kinase 2 beta)
- Ptprc (protein tyrosine phosphatase, receptor type, C)
- Pygb (glycogen phosphorylase B)
- Rab3b (RAB3B, member RAS oncogene family)
- Rhoxf5 (Rhox homeobox family member 5)
- Set (Set nuclear proto-oncogene)
- Sftpb (surfactant protein B)
- Sfxn1 (sideroflexin 1)
- Sh3gl2 (SH3 domain containing GRB2 like 2, endophilin A1)
- Slc1a1 (solute carrier family 1 member 1)
- Slc1a3 (solute carrier family 1 member 3)
- Slc25a14 (solute carrier family 25 member 14)
- Slc2a1 (solute carrier family 2 member 1)
- Slc4a7 (solute carrier family 4 member 7)
- Slc7a1 (solute carrier family 7 member 1)
- Sorbs2 (sorbin and SH3 domain containing 2)
- Srd5a1 (steroid 5 alpha-reductase 1)
- Stk39 (serine threonine kinase 39)
- Stx1a (syntaxin 1A)
- Synj1 (synaptojanin 1)
- Tesc (tescalcin)
- Tmod2 (tropomodulin 2)
- Tshr (thyroid stimulating hormone receptor)
- Tubb2b (tubulin, beta 2B class IIb)
- Tubgcp4 (tubulin gamma complex component 4)
- Ugt1a1 (UDP glucuronosyltransferase family 1 member A1)

Genes annotated directly: confidence 2, Array | confidence 3, MIT (7):
Ca3, Eef1a2, Eef2, mt-Nd6, Rplp0, Scn1b, Tpm2

Genes annotated directly: confidence 3, Array; MIT (40):
- Actn2 (actinin alpha 2)
- Ampd1 (adenosine monophosphate deaminase 1)
- Atp5f1a (ATP synthase F1 subunit alpha)
- Atp5f1b (ATP synthase F1 subunit beta)
- Atp5f1e (ATP synthase F1 subunit epsilon)
- Atp5mc1 (ATP synthase membrane subunit c locus 1)
- Atp5po (ATP synthase peripheral stalk subunit OSCP)
- Bin1 (bridging integrator 1)
- Casq1 (calsequestrin 1)
- Col1a1 (collagen type I alpha 1 chain)
- Cox4i1 (cytochrome c oxidase subunit 4i1)
- Cox5a (cytochrome c oxidase subunit 5A)
- Cox5b (cytochrome c oxidase subunit 5B)
- Cox6a2 (cytochrome c oxidase subunit 6A2)
- Cox8b (cytochrome c oxidase, subunit VIIIb)
- Cryab (crystallin, alpha B)
- Des (desmin)
- Eno3 (enolase 3)
- Fabp3 (fatty acid binding protein 3)
- Gapdh (glyceraldehyde-3-phosphate dehydrogenase)
- Hsp90ab1 (heat shock protein 90 alpha family class B member 1)
- Hspb6 (heat shock protein family B (small) member 6)
- Ldha (lactate dehydrogenase A)
- Mdh2 (malate dehydrogenase 2)
- mt-Co1 (cytochrome c oxidase I, mitochondrial)
- mt-Nd2 (NADH dehydrogenase 2, mitochondrial)
- mt-Nd5 (NADH dehydrogenase 5, mitochondrial)
- Mybpc2 (myosin binding protein C2)
- Ndrg2 (NDRG family member 2)
- Ndufb8 (NADH:ubiquinone oxidoreductase subunit B8)
- Ndufb9 (NADH:ubiquinone oxidoreductase subunit B9)
- Pdlim3 (PDZ and LIM domain 3)
- Pgam2 (phosphoglycerate mutase 2)
- Pkm (pyruvate kinase M1/2)
- Pygm (glycogen phosphorylase, muscle associated)
- Rpl18a (ribosomal protein L18A)
- Slc25a3 (solute carrier family 25 member 3)
- Slc25a4 (solute carrier family 25 member 4)
- Sparc (secreted protein acidic and cysteine rich)
- Ybx3 (Y box binding protein 3)

Genes annotated directly: confidence 1, MIT | confidence 0, MIT (5):
Ahi1, Crybg3, Mical2, Zfp772, Zfp958

Genes annotated directly: confidence 3, Array | confidence 0, MIT (6):
- LOC100910336
- LOC102555453 (60S ribosomal protein L12-like)
- Selenow-2
- Rpl7a-2
- Rpl8 (ribosomal protein L8)
- Mthfr (methylenetetrahydrofolate reductase)

Genes annotated directly: confidence 2, Array (41):
Ahnak Alas1 Amfr Arf1 Atp6ap1 Capza2 Cdc34 Cebpb Col1a2 Copb2 Drd3 Echs1 Eif4e Glud1 Hmgb1-2 Hprt1 Hspa1b Huwe1 Idh3g Mif Mrfap1 Ndufa3 Ndufa9 Nedd4 Pigr
Ppial4d Ppp2ca Psma7 Psmb3 Ptms Rack1-2 Slc6a17 Snrpn Ssr4 Tle5 Tmbim6 Tuba1a Ywhah Zfp106 Zfp36l1 Zfp706

Genes annotated directly: confidence 3, Array (16):
- Acta1 (actin, alpha 1, skeletal muscle)
- Aldoa (aldolase, fructose-bisphosphate A)
- Cox7b (cytochrome c oxidase subunit 7B)
- Csde1 (cold shock domain containing E1)
- ENSRNOP00000040703
- Hbb-b1 (hemoglobin, beta adult major chain)
- Hspe1 (heat shock protein family E (Hsp10) member 1)
- Ldb3 (LIM domain binding 3)
- LOC687780-2
- Mtch2 (mitochondrial carrier 2)
- Mybpc1 (myosin binding protein C1)
- Pfkm (phosphofructokinase, muscle)
- Pgk1 (phosphoglycerate kinase 1)
- Rps6 (ribosomal protein S6)
- Rps8 (ribosomal protein S8)
- Ube2b (ubiquitin-conjugating enzyme E2B)

Genes annotated directly: confidence 3, Array | confidence 1, MIT (6):
Actc1 Cycs-ps9 Gnas Myl2 Rpl6-ps1 Rps4x

Genes annotated directly: confidence 3, Array | confidence 4, MIT (12):
Atp2a1 Myl11 Pvalb Tnnc2 Myl1 mt-Co2 Tpm1 Tnnt3 Tnni2 Ckm mt-Nd1 mt-Cytb

Identifier: BTO:0001103
Parent terms: is a muscle; part of vertebrate muscular system; part of skeletal system
Child terms with annotated genes: leg muscle (10482)
